microRNA set: 17604727
Species: Rattus norvegicus
Database: miEAA, miRBase Pubmed precursor

microRNAs (240):
rno-let-7a-1, rno-let-7a-2, rno-let-7b, rno-let-7c-1, rno-let-7c-2, rno-let-7d, rno-let-7e, rno-let-7f-1, rno-let-7f-2, rno-let-7i, rno-mir-1, rno-mir-100, rno-mir-101a, rno-mir-101b, rno-mir-103-1, rno-mir-103-2, rno-mir-106b, rno-mir-107, rno-mir-10a, rno-mir-122, rno-mir-124-1, rno-mir-124-2, rno-mir-124-3, rno-mir-125a, rno-mir-125b-1,
rno-mir-125b-2, rno-mir-126a, rno-mir-127, rno-mir-128-1, rno-mir-128-2, rno-mir-129-1, rno-mir-129-2, rno-mir-130a, rno-mir-130b, rno-mir-132, rno-mir-133a, rno-mir-133b, rno-mir-134, rno-mir-135a, rno-mir-135b, rno-mir-136, rno-mir-137, rno-mir-138-1, rno-mir-138-2, rno-mir-139, rno-mir-140, rno-mir-141, rno-mir-142, rno-mir-144, rno-mir-145,
rno-mir-146a, rno-mir-147, rno-mir-148b, rno-mir-150, rno-mir-151, rno-mir-152, rno-mir-153, rno-mir-154, rno-mir-15b, rno-mir-16, rno-mir-17-1, rno-mir-17-2, rno-mir-181a-1, rno-mir-181a-2, rno-mir-181b-1, rno-mir-181b-2, rno-mir-181c, rno-mir-181d, rno-mir-182, rno-mir-183, rno-mir-184, rno-mir-185, rno-mir-186, rno-mir-187, rno-mir-188,
rno-mir-18a, rno-mir-190b, rno-mir-191a, rno-mir-193a, rno-mir-194-1, rno-mir-194-2, rno-mir-195, rno-mir-196a, rno-mir-196b-1, rno-mir-196b-2, rno-mir-196c, rno-mir-199a, rno-mir-19a, rno-mir-19b-1, rno-mir-19b-2, rno-mir-204, rno-mir-206, rno-mir-20a, rno-mir-20b, rno-mir-21, rno-mir-210, rno-mir-212, rno-mir-216a, rno-mir-218a-1, rno-mir-218a-2,
rno-mir-219a-1, rno-mir-219a-2, rno-mir-22, rno-mir-221, rno-mir-222, rno-mir-23a, rno-mir-23b, rno-mir-24-1, rno-mir-24-2, rno-mir-25, rno-mir-26a, rno-mir-26b, rno-mir-27a, rno-mir-27b, rno-mir-28, rno-mir-296, rno-mir-298, rno-mir-29a, rno-mir-29b-1, rno-mir-29b-2, rno-mir-29b-3, rno-mir-29c-1, rno-mir-29c-2, rno-mir-300, rno-mir-301a,
rno-mir-301b, rno-mir-30a, rno-mir-30b, rno-mir-30c-1, rno-mir-30c-2, rno-mir-30d, rno-mir-30e, rno-mir-31a, rno-mir-32, rno-mir-320, rno-mir-322-1, rno-mir-322-2, rno-mir-323, rno-mir-324, rno-mir-325, rno-mir-326, rno-mir-328a, rno-mir-33, rno-mir-330, rno-mir-335, rno-mir-338, rno-mir-339, rno-mir-340-1, rno-mir-340-2, rno-mir-341,
rno-mir-342, rno-mir-344a-1, rno-mir-345, rno-mir-346, rno-mir-34a, rno-mir-34c, rno-mir-351-1, rno-mir-351-2, rno-mir-363, rno-mir-369, rno-mir-374, rno-mir-375, rno-mir-376a, rno-mir-376b, rno-mir-376c, rno-mir-378a, rno-mir-379, rno-mir-380, rno-mir-382, rno-mir-384, rno-mir-410, rno-mir-411, rno-mir-423, rno-mir-425, rno-mir-431,
rno-mir-433, rno-mir-434-1, rno-mir-434-2, rno-mir-449a, rno-mir-455, rno-mir-463, rno-mir-466b-1, rno-mir-466b-2, rno-mir-466b-3, rno-mir-466b-4, rno-mir-466c, rno-mir-471, rno-mir-484, rno-mir-485, rno-mir-488, rno-mir-495, rno-mir-497, rno-mir-500, rno-mir-503-1, rno-mir-503-2, rno-mir-532, rno-mir-539, rno-mir-541, rno-mir-542-1, rno-mir-542-2,
rno-mir-542-3, rno-mir-543, rno-mir-598-1, rno-mir-598-2, rno-mir-652, rno-mir-671, rno-mir-672, rno-mir-673, rno-mir-674, rno-mir-708, rno-mir-742, rno-mir-743a, rno-mir-743b, rno-mir-758, rno-mir-760, rno-mir-770, rno-mir-7a-1, rno-mir-7a-2, rno-mir-7b, rno-mir-871, rno-mir-872, rno-mir-873, rno-mir-874, rno-mir-877, rno-mir-878,
rno-mir-879, rno-mir-880, rno-mir-881, rno-mir-883, rno-mir-92a-1, rno-mir-92a-2, rno-mir-92b, rno-mir-93, rno-mir-96, rno-mir-98, rno-mir-99a, rno-mir-99b, rno-mir-9a-1, rno-mir-9a-2, rno-mir-9a-3
